Organism: Homo sapiens
Source: Gene Ontology annotations
Aspect: molecular function
Evidence codes: ISS sequence or structural similarity

Genes annotated directly (1):
- DMBT1 (deleted in malignant brain tumors 1): enables, ISS

GO term: zymogen binding
Binding to a zymogen, an enzymatically inactive precursor of an enzyme that is often convertible to an active enzyme by proteolysis.
Identifier: GO:0035375
Parent terms: is a enzyme binding
